# CCDC47

Organism: Homo sapiens
Source: miEAA, NPInter mature

microRNAs (117):
- hsa-miR-15b-3p
- hsa-miR-143-3p
- hsa-miR-532-3p
- hsa-miR-4295
- hsa-miR-513c-5p
- hsa-miR-516a-3p
- hsa-miR-374a-3p
- hsa-miR-1224-3p
- hsa-miR-890
- hsa-miR-3120-3p
- hsa-miR-22-3p
- hsa-miR-19a-3p
- hsa-miR-500a-3p
- hsa-miR-590-3p
- hsa-miR-93-3p
- hsa-miR-302c-3p
- hsa-miR-561-3p
- hsa-miR-582-3p
- hsa-miR-514b-3p
- hsa-miR-891b
- hsa-miR-4319
- hsa-miR-4310
- hsa-miR-499a-3p
- hsa-miR-130a-3p
- hsa-miR-1260a
- hsa-miR-125b-1-3p
- hsa-miR-302b-3p
- hsa-miR-150-3p
- hsa-miR-19b-1-5p
- hsa-miR-454-3p
- hsa-miR-26b-3p
- hsa-miR-182-3p
- hsa-miR-1297
- hsa-miR-337-3p
- hsa-miR-1305
- hsa-miR-4273
- hsa-miR-34b-3p
- hsa-miR-302d-3p
- hsa-miR-33a-3p
- hsa-miR-15a-3p
- hsa-miR-4263
- hsa-miR-493-3p
- hsa-miR-520b-3p
- hsa-miR-1260b
- hsa-miR-424-3p
- hsa-miR-302a-3p
- hsa-miR-381-3p
- hsa-miR-411-3p
- hsa-miR-498-5p
- hsa-miR-520a-3p
- hsa-miR-517-5p
- hsa-miR-202-3p
- hsa-miR-323a-3p
- hsa-miR-466
- hsa-miR-520c-3p
- hsa-miR-372-3p
- hsa-miR-576-3p
- hsa-miR-432-3p
- hsa-miR-18a-3p
- hsa-miR-221-3p
- hsa-miR-215-5p
- hsa-miR-195-3p
- hsa-miR-520d-3p
- hsa-miR-106b-3p
- hsa-miR-4255
- hsa-miR-2278
- hsa-miR-16-1-3p
- hsa-miR-300
- hsa-miR-145-3p
- hsa-miR-199b-3p
- hsa-miR-513a-3p
- hsa-miR-3163
- hsa-miR-2113
- hsa-miR-619-3p
- hsa-miR-570-3p
- hsa-miR-885-3p
- hsa-miR-1179
- hsa-miR-3168
- hsa-miR-617
- hsa-miR-935
- hsa-miR-155-3p
- hsa-miR-192-3p
- hsa-miR-605-5p
- hsa-miR-4302
- hsa-miR-589-3p
- hsa-miR-130b-3p
- hsa-miR-301a-3p
- hsa-miR-302e
- hsa-miR-105-3p
- hsa-miR-222-3p
- hsa-miR-1226-3p
- hsa-miR-670-3p
- hsa-miR-3065-3p
- hsa-miR-379-3p
- hsa-miR-302f
- hsa-miR-26a-2-3p
- hsa-miR-1322
- hsa-miR-874-3p
- hsa-miR-485-3p
- hsa-miR-196b-3p
- hsa-miR-641
- hsa-miR-301b-3p
- hsa-miR-3148
- hsa-miR-524-3p
- hsa-miR-4286
- hsa-miR-517c-3p
- hsa-miR-29b-1-5p
- hsa-miR-505-3p
- hsa-miR-199a-3p
- hsa-miR-373-3p
- hsa-miR-125a-3p
- hsa-miR-34c-3p
- hsa-miR-548d-3p
- hsa-miR-497-3p
- hsa-miR-4305
- hsa-miR-520e-3p
- hsa-miR-196a-3p
